Disease: Right Atrial Isomerism
Species: Homo sapiens
Database: DisGeNET, curated associations
UMLS: C3178806
Class: Congenital Abnormality

Associated genes (5):
- GDF1 (growth differentiation factor 1): score 0.62; CTD, GENOMICS_ENGLAND; 1 papers
- ACVR2B (activin A receptor type 2B): score 0.50; CTD; 1 papers
- CRIPTO (cripto, EGF-CFC family member): score 0.30; CTD; 1 papers
- LEFTY2 (left-right determination factor 2): score 0.30; CTD; 1 papers
- MMP21 (matrix metallopeptidase 21): score 0.30; CTD; 1 papers
